Organism: Homo sapiens
Source: DisGeNET, all sources
Class: Disease or Syndrome

Score 0.3 or more (1):
- PMP22 (peripheral myelin protein 22)

Score below 0.1, mostly text-mined (53):
IL1B, TNF, COX8A, CRK, MAPK14, FCGR2A, FOLH1, GOLGA4, CXCL1, CXCL2, HLA-DRB1, HSPD1, IL4, IL6, IL10, IL18, ITGAL, ITGB2, LEP, NR3C2, MT-CO1, MT-CO2, NOS2, NOS3, NPPB,
PKD1, PLA2G1B, PRKD1, MAPK1, MAPK8, PTGS1, PTGS2, CXCL6, VIM, YWHAZ, AIMP2, SELENBP1, GRAP2, AHSA1, TUBGCP2, CABIN1, CADM1, FTSJ1, RNF19A, POLDIP2, SIGLEC9, ISYNA1, FTSJ3, RBM45, PLB1,
SIGLEC14, OCLN, MTCO2P12

Disease: Guillain-Barre Syndrome, Familial
UMLS: C4083008
